Organism: Mus musculus
Source: Mouse Genome Informatics, Mammalian Phenotype annotations of single-gene genotypes

Genes whose perturbation gives this phenotype (3):
- Gys1 (glycogen synthase 1, muscle): Gys1<tm1.1Arte>/Gys1<tm1.1Arte> PMID:21035757
- Prkcq (protein kinase C, theta): Prkcq<tm1Litt>/Prkcq<tm1Litt> PMID:15372106
- Tbc1d1 (TBC1 domain family, member 1): Tbc1d1<Gt(E140H06)Wrst>/Tbc1d1<Gt(E140H06)Wrst> PMID:23892475

Further genes annotated to more specific terms (51):
Tlr4, Inpp5k, Prkaa1, Ank2, Lipe, Prkca, Ralgapa1, Abhd6, Gatm, Degs1, Lmbrd1, Txnip, Gnas, Prkab2, Rtn2, Kcna3, Steap4, Rarres2, Tnks, C2cd5, Cebpb, Ppara, Thrb, Pik3r1, Crtc3,
Fabp3, Foxk2, Cebpa, Slc2a4, Epm2a, Abcc9, Ppp1r3c, Nr1h2, Cd36, Arfgef3, Slc13a5, Pparg, Slc27a1, Tbc1d4, Ins2, Prkaa2, Plin5, Ceacam2, Thra, Sik2, Cpt1c, Akt2, Cbl, Col5a3, Ppp1r3a,
Enho

Phenotype: abnormal muscle cell glucose uptake
anomaly in the ability of muscle cells to take in glucose
Identifier: MP:0004130
Parent terms: is a abnormal muscle physiology; is a abnormal cellular glucose uptake
Child terms with annotated genes: abnormal cardiac muscle cell glucose uptake (9); increased muscle cell glucose uptake (29); decreased muscle cell glucose uptake (26); abnormal skeletal muscle cell glucose uptake (34)
